# quinine

Organism: Homo sapiens
Source: DrugCentral

Targets (9):
- ABCB1 (ATP binding cassette subfamily B member 1): pKi 4.92; transporter
- HBA1 (hemoglobin subunit alpha 1): secreted
- KCNB2 (potassium voltage-gated channel subfamily B member 2): blocker; pIC50 4.9; ion channel
- KCNH2 (potassium voltage-gated channel subfamily H member 2): ion channel
- SCN1A (sodium voltage-gated channel alpha subunit 1): pIC50 5.36; ion channel
- SCN2A (sodium voltage-gated channel alpha subunit 2): pIC50 5.36; ion channel
- SCN3A (sodium voltage-gated channel alpha subunit 3): pIC50 5.36; ion channel
- SLC22A1 (solute carrier family 22 member 1): pIC50 4.29; transporter
- SLC29A4 (solute carrier family 29 member 4): inhibitor; pKi 4.57; transporter
